PMC7110906 F1
Homo sapiens, Enrichr library PFOCR Pathways 2023

Study: PMC7110906
Set type: genes read from a pathway figure of a published paper
Resource: https://pfocr.wikipathways.org/

Genes (10):
- MTOR (mechanistic target of rapamycin kinase)
- DEPTOR (DEP domain containing MTOR interacting protein)
- MYC (MYC proto-oncogene, bHLH transcription factor)
- MLST8 (MTOR associated protein MLST8)
- PDK1 (pyruvate dehydrogenase kinase 1)
- PLP2 (proteolipid protein 2)
- MDM2 (MDM2 proto-oncogene)
- BAD (BCL2 associated agonist of cell death)
- ELF3 (E74 like ETS transcription factor 3)
- PTEN (phosphatase and tensin homolog)
